Organism: Homo sapiens
Source: Enrichr library Rare Diseases AutoRIF ARCHS4 Predictions
Set type: genes associated with a disease
Resource: https://amp.pharm.mssm.edu/geneshot/

Genes (200):
CTNND1, FBXL19, TRAF7, FAM120A, WDR1, UBP1, TTYH3, UGGT1, HDLBP, RRBP1, CNOT12, DIDO1, VARS1, ITGB5, ACTN1, CHERP, GALNT2, RAD23B, HUWE1, POLR2A, NCAPD2, PDIA3, TPM4, STRN4, MGAT4B,
TCF20, GTF3C1, SEC16A, NUP153, EIF3B, VCL, UBR4, ZDHHC5, OSBP, ISY1-RAB43, ARFGEF2, LMNB2, CANX, NOMO2, INPPL1, ATXN2L, AP3D1, MLEC, DVL3, SHC1, PLXNB2, SNRNP200, P4HB, SLC12A4, SP1,
TRIM28, SND1, STK24, SUPT6H, ZFP91, HNRNPUL1, MOGS, KDM5C, CDC42BPB, FOXM1, ERGIC1, EPB41L2, CALR, PTPN11, FLII, VCP, PLCB3, LRP5, TM9SF3, DDB1, TKT, NOP9, NUCB1, NUP205, NIBAN2,
UPF1, PHRF1, FUBP3, SLC39A7, LARP1, CYFIP1, NDST1, PRKCSH, NFE2L1, TRIP12, APLP2, TM9SF4, LASP1, F11R, TMEM63B, ZC3H7B, APH1A, MYO1E, SLC39A14, ANKRD52, ACIN1, GLYR1, ICMT, CERS2, KHSRP,
TGOLN2, SMPD4, SNX33, HYOU1, FKBP10, EEF2, SZRD1, CHD4, KIFC1, CCAR2, SELENON, SPINDOC, SMG5, HNRNPL, DHX37, PACSIN2, NCOR2, U2AF2, TJP2, TAF15, EIF3A, SSRP1, SRCAP, LAMC1, LMNA,
AHCY, CARM1, PRRC2A, ARHGEF11, PBX2, GANAB, TRRAP, SEPTIN9, IPO7, HIRA, CRTAP, SCRIB, MYO1C, FLNA, ACTN4, PRPF8, ATRN, ETF1, BSG, ANO6, AKT1, DAG1, SLC4A2, ZBTB12, BLTP2,
SENP3, PTBP1, COL18A1, TAOK2, WWC2, EIF4G1, ARFGAP1, MYBBP1A, ABCC1, ILF3, LMNB1, ERF, CTNNA1, HNRNPU, NELFB, LRRC59, MYH9, DDX42, CPSF7, PRKDC, SCAF1, NACC1, SRRM2, PCNX3, BAG6,
RCC2, HDGF, INTS1, HCFC1, CAD, PES1, INCENP, SEC61A1, PRPF19, GCN1, NOMO1, SURF4, CNOT1, GPR107, SDF4, UBTF, PDIA4, SMARCD1, GATAD2A, PSMD3, INF2, ABL1, POM121, SERPINH1, CLUH

Gene set: Malignant mixed Mullerian tumor
